Phenotype: Decreased liver function
Species: Homo sapiens
Database: Human Phenotype Ontology gene annotations
Description: Reduced ability of the liver to perform its functions.
Identifier: HP:0001410
Synonyms: Liver dysfunction
Parent terms: is a Abnormal hepatobiliary system physiology
Child terms with annotated genes: Hepatic failure (174)

Genes with this phenotype in their diseases (74):
- ACADM (acyl-CoA dehydrogenase medium chain): Medium chain acyl-CoA dehydrogenase deficiency (ORPHA:42, frequent)
- ALG1 (ALG1 chitobiosyldiphosphodolichol beta-mannosyltransferase): ALG1-CDG (ORPHA:79327, occasional)
- ALG3 (ALG3 alpha-1,3- mannosyltransferase): ALG3-CDG (ORPHA:79321, frequent)
- ALG8 (ALG8 alpha-1,3-glucosyltransferase): ALG8-congenital disorder of glycosylation (OMIM:608104, 1/3)
- ASXL1 (ASXL transcriptional regulator 1): Aggressive systemic mastocytosis (ORPHA:98850, occasional)
- ATP6AP2 (ATPase H+ transporting accessory protein 2): congenital disorder of glycosylation, type IIr (OMIM:301045, 3/3)
- BCS1L (BCS1 ubiquinol-cytochrome c reductase complex chaperone): mitochondrial complex III deficiency nuclear type 1 (OMIM:124000, 2/2)
- BLVRA (biliverdin reductase A): hyperbiliverdinemia (OMIM:614156)
- BTNL2 (butyrophilin like 2): Sarcoidosis (ORPHA:797, frequent)
- CBL (Cbl proto-oncogene): Aggressive systemic mastocytosis (ORPHA:98850, occasional)
- CCDC47 (coiled-coil domain containing 47): trichohepatoneurodevelopmental syndrome (OMIM:618268)
- COA8 (cytochrome c oxidase assembly factor 8): Non-progressive predominantly posterior cavitating leukoencephalopathy with peripheral neuropathy (ORPHA:436271, frequent)
- COG2 (component of oligomeric golgi complex 2): COG2-CDG (ORPHA:435934, frequent)
- COG7 (component of oligomeric golgi complex 7): COG7-congenital disorder of glycosylation (OMIM:608779)
- COX10 (cytochrome c oxidase assembly factor heme A:farnesyltransferase COX10): mitochondrial complex IV deficiency, nuclear type 1 (OMIM:220110)
- COX15 (cytochrome c oxidase assembly factor COX15): mitochondrial complex IV deficiency, nuclear type 1 (OMIM:220110)
- COX6B1 (cytochrome c oxidase subunit 6B1): mitochondrial complex IV deficiency, nuclear type 1 (OMIM:220110)
- DDOST (dolichyl-diphosphooligosaccharide--protein glycosyltransferase non-catalytic subunit): DDOST-congenital disorder of glycosylation (OMIM:614507, 1/1)
- DLD (dihydrolipoamide dehydrogenase): pyruvate dehydrogenase E3 deficiency (OMIM:246900, occasional)
- FADD (Fas associated via death domain): FADD-related immunodeficiency (ORPHA:306550, obligate)
- FARSB (phenylalanyl-tRNA synthetase subunit beta): Rajab interstitial lung disease with brain calcifications 1 (OMIM:613658, 1/1)
- FASTKD2 (FASTK mitochondrial RNA regulator 2): mitochondrial complex IV deficiency, nuclear type 1 (OMIM:220110)
- FECH (ferrochelatase): Autosomal erythropoietic protoporphyria (ORPHA:79278, occasional)
- GALM (galactose mutarotase): Galactose mutarotase deficiency (ORPHA:570422, occasional)
- GALT (galactose-1-phosphate uridylyltransferase): classic galactosemia (OMIM:230400)
- GANAB (glucosidase II alpha subunit): polycystic kidney disease 3 with or without polycystic liver disease (OMIM:600666, occasional)
- GATC (glutamyl-tRNA amidotransferase subunit C): combined oxidative phosphorylation deficiency 42 (OMIM:618839, 5/9)
- GCSH (glycine cleavage system protein H): multiple mitochondrial dysfunctions syndrome 7 (OMIM:620423, 1/1)
- HBB (hemoglobin subunit beta): Beta-thalassemia intermedia (ORPHA:231222, occasional)
- HLA-DRB1 (major histocompatibility complex, class II, DR beta 1): Sarcoidosis (ORPHA:797, frequent)
- IARS1 (isoleucyl-tRNA synthetase 1): growth retardation, intellectual developmental disorder, hypotonia, and hepatopathy (OMIM:617093)
- LARS2 (leucyl-tRNA synthetase 2, mitochondrial): hydrops-lactic acidosis-sideroblastic anemia-multisystemic failure syndrome (OMIM:617021, 1/1)
- LIPT1 (lipoyltransferase 1): lipoyl transferase 1 deficiency (OMIM:616299)
- LRPPRC (leucine rich pentatricopeptide repeat containing): Congenital lactic acidosis, Saguenay-Lac-Saint-Jean type (ORPHA:70472, frequent)
- LYST (lysosomal trafficking regulator): Chédiak-Higashi syndrome (ORPHA:167, frequent)
- MED12 (mediator complex subunit 12): cholestasis-pigmentary retinopathy-cleft palate syndrome (OMIM:301068, 4/4)
- MICOS13 (mitochondrial contact site and cristae organizing system subunit 13): combined oxidative phosphorylation deficiency 37 (OMIM:618329, 2/2)
- MPI (mannose phosphate isomerase): MPI-CDG (ORPHA:79319, frequent)
- MRPS23 (mitochondrial ribosomal protein S23): combined oxidative phosphorylation deficiency 46 (OMIM:618952, 1/1)
- MT-TN (mitochondrially encoded tRNA asparagine): mitochondrial complex IV deficiency, nuclear type 1 (OMIM:220110)
- MT-TS1 (mitochondrially encoded tRNA serine 1 (UCN)): mitochondrial complex IV deficiency, nuclear type 1 (OMIM:220110)
- OCLN (occludin): pseudo-TORCH syndrome 1 (OMIM:251290)
- PARS2 (prolyl-tRNA synthetase 2, mitochondrial): developmental and epileptic encephalopathy, 75 (OMIM:618437, very rare)
- PCK1 (phosphoenolpyruvate carboxykinase 1): Phosphoenolpyruvate carboxykinase deficiency (ORPHA:2880, occasional)
- PCK2 (phosphoenolpyruvate carboxykinase 2, mitochondrial): Phosphoenolpyruvate carboxykinase deficiency (ORPHA:2880, occasional)
- PEX10 (peroxisomal biogenesis factor 10): peroxisome biogenesis disorder 6A (Zellweger) (OMIM:614870); peroxisome biogenesis disorder 6B (OMIM:614871)
- PEX13 (peroxisomal biogenesis factor 13): peroxisome biogenesis disorder 11A (Zellweger) (OMIM:614883)
- PEX16 (peroxisomal biogenesis factor 16): peroxisome biogenesis disorder 8B (OMIM:614877)
- PEX2 (peroxisomal biogenesis factor 2): peroxisome biogenesis disorder 5B (OMIM:614867)
- PEX26 (peroxisomal biogenesis factor 26): peroxisome biogenesis disorder 7B (OMIM:614873)
- PEX6 (peroxisomal biogenesis factor 6): peroxisome biogenesis disorder 4B (OMIM:614863)
- PRF1 (perforin 1): Familial hemophagocytic lymphohistiocytosis (ORPHA:540, frequent)
- QRSL1 (glutaminyl-tRNA amidotransferase subunit QRSL1): combined oxidative phosphorylation deficiency 40 (OMIM:618835, 5/9)
- RMND1 (required for meiotic nuclear division 1 homolog): combined oxidative phosphorylation defect type 11 (OMIM:614922)
- RNU12 (RNA, U12 small nuclear): Congenital cerebellar ataxia due to RNU12 mutation (ORPHA:512260, occasional)
- RUNX1 (RUNX family transcription factor 1): Aggressive systemic mastocytosis (ORPHA:98850, occasional)
- RYR1 (ryanodine receptor 1): Exercise-induced malignant hyperthermia (ORPHA:466650, occasional)
- SCO1 (synthesis of cytochrome C oxidase 1): mitochondrial complex IV deficiency, nuclear type 1 (OMIM:220110)
- SCO2 (synthesis of cytochrome C oxidase 2): mitochondrial complex IV deficiency, nuclear type 1 (OMIM:220110)
- SLC25A15 (solute carrier family 25 member 15): Hyperornithinemia-hyperammonemia-homocitrullinuria syndrome (ORPHA:415, frequent); ornithine translocase deficiency (OMIM:238970)
- SLC30A10 (solute carrier family 30 member 10): cirrhosis - dystonia - polycythemia - hypermanganesemia syndrome (OMIM:613280)
- SMPD1 (sphingomyelin phosphodiesterase 1): Chronic visceral acid sphingomyelinase deficiency (ORPHA:77293, frequent)
- SRSF2 (serine and arginine rich splicing factor 2): Aggressive systemic mastocytosis (ORPHA:98850, occasional)
- STX11 (syntaxin 11): Familial hemophagocytic lymphohistiocytosis (ORPHA:540, frequent)
- STXBP2 (syntaxin binding protein 2): Familial hemophagocytic lymphohistiocytosis (ORPHA:540, frequent)
- SURF1 (SURF1 cytochrome c oxidase assembly factor): mitochondrial complex IV deficiency, nuclear type 1 (OMIM:220110)
- TACO1 (translational activator of cytochrome c oxidase I): mitochondrial complex IV deficiency, nuclear type 1 (OMIM:220110)
- TALDO1 (transaldolase 1): transaldolase deficiency (OMIM:606003)
- TET2 (tet methylcytosine dioxygenase 2): Aggressive systemic mastocytosis (ORPHA:98850, occasional)
- TRMT10C (tRNA methyltransferase 10C, mitochondrial RNase P subunit): combined oxidative phosphorylation defect type 30 (OMIM:616974)
- UNC13D (unc-13 homolog D): Familial hemophagocytic lymphohistiocytosis (ORPHA:540, frequent)
- UQCRC2 (ubiquinol-cytochrome c reductase core protein 2): mitochondrial complex III deficiency nuclear type 5 (OMIM:615160)
- VMA12 (vacuolar ATPase assembly factor VMA12): TMEM199-CDG (OMIM:616829)
- VPS51 (VPS51 subunit of GARP complex): pontocerebellar hypoplasia, type 13 (OMIM:618606, 1/1)

Genes in whose patients this phenotype was looked for and not seen (1):
- GSTZ1 (glutathione S-transferase zeta 1): Maleylacetoacetate Isomerase Deficiency (OMIM:617596, 0/3)

Further genes annotated to more specific terms (155):
ABCD3, ACAD9, ACD, ACTG2, ACVRL1, AKR1D1, ALDOB, ALMS1, AMACR, APOA1, APTX, ASAH1, ASL, ATP7B, ATRX, BAAT, BMP6, CACNA1S, CALR, CC2D2A, CILK1, CLDN1, COG4, COQ2, COX16,
CPT1A, CPT2, CTC1, CYC1, CYP7B1, DCDC2, DEF6, DGUOK, DKC1, EIF2AK3, ENG, EPM2A, F13A1, F13B, F5, F8, FAH, FH, FOCAD, GBA1, GBE1, GDF2, GFM1, GPR35, H4C3,
HADH, HADHA, HADHB, HFE, HLA-B, HSD3B7, IARS2, IFT122, IFT172, IKZF1, IL12A, IL12RB1, IL18BP, IL21R, IL27RA, INPP5E, IRF5, ITCH, JAG1, JAK2, KRT18, LARS1, LIPA, MAP2K1, MARS1,
MEFV, MMEL1, MPV17, MRM2, MRPS7, MST1, MT-ATP6, MT-ND1, MT-ND2, MT-ND3, MT-ND4, MT-ND5, MT-ND6, MT-TK, MT-TL1, MT-TT, MT-TV, MT-TW, NBAS, NDUFS4, NHLRC1, NHP2, NOP10, NPC1, NPM1,
NR1H4, NRAS, OSTM1, OTC, P4HA2, PARN, PEX1, PEX11B, PEX12, PEX14, PEX19, PEX3, PEX5, PIGA, POLG, POLG2, POT1, POU2AF1, PSKH1, PTPN22, RBM10, RFC4, RINT1, RPGRIP1L, RTEL1,
SC5D, SCARB2, SCYL1, SEMA4D, SERAC1, SH2D1A, SKIC3, SLC25A20, SLC2A2, SLC7A7, SMAD4, SP110, SPIB, TCF4, TERC, TERT, TFAM, TINF2, TJP2, TMEM67, TNFSF15, TNPO3, TRMU, TYMS, UBR1,
USB1, VMA22, WRAP53, XIAP, ZNFX1
